Organism: Homo sapiens
Source: Gene Ontology annotations
Aspect: biological process
Evidence codes: IEA electronic annotation; ISS sequence or structural similarity

Genes annotated directly (3):
- KDR (kinase insert domain receptor): involved in, IEA
- NOTCH1 (notch receptor 1): involved in, ISS; IEA
- RBPJ (recombination signal binding protein for immunoglobulin kappa J region): involved in, IEA

Further genes annotated to more specific terms (6):
- ACVR1 (activin A receptor type 1)
- NRG1 (neuregulin 1)
- PROX1 (prospero homeobox 1)
- SMAD4 (SMAD family member 4)
- SOX17 (SRY-box transcription factor 17)
- SOX18 (SRY-box transcription factor 18)

GO term: endocardium development
The process whose specific outcome is the progression of the endocardium over time, from its formation to the mature structure. The endocardium is an anatomical structure comprised of an endothelium and an extracellular matrix that forms the innermost layer of tissue of the heart, and lines the heart chambers.
Identifier: GO:0003157
Parent terms: is a animal gross anatomical part developmental process; part of heart development
Child terms with annotated genes: endocardium morphogenesis (5); endocardial cell differentiation (6)
